# Arachidonic acid metabolism

Organism: Caenorhabditis elegans
Source: WormEnrichr library KEGG 2019
Set type: genes taking part in a curated pathway

Genes (18):
C03H5.4 C07E3.9 C53D5.5 daf-41 gpx-1 gpx-2 gpx-3 gpx-5 gpx-7 gst-11 gst-30 gst-9 H14N18.4 ipla-2 ipla-3 ltah-1.2 pges-2 T03D8.6
